Organism: Mus musculus
Source: miEAA, miRBase Seed family mature

microRNAs (1):
- mmu-miR-151-3p

microRNA set: UAGACUG
